Organism: Homo sapiens
Source: Harmonizome dataset CCLE Cell Line Gene CNV Profiles
Set type: cell line
Association: gene-cell line associations by copy number variation of gene across cell lines
Measurement: copy number variation by microarray

High copy number (648):
MPHOSPH6, GTF2F2, CYP4Z1, ALPP, AKAP6, MIR624, G2E3, COCH, LOC100506071, SCFD1, AP4S1, STRN3, PRKD1, GPR33, DTD2, HEATR5A, ARHGAP5-AS1, ARHGAP5, HECTD1, NUBPL, ARL11, EBPL, SUCLA2, NUDT15, KPNA3,
ITM2B, RB1-DT, RCBTB1, MED4-AS1, MED4, SIAH3, CBY2, ERICH6B, HTR2A, TPT1, SNORA31, LINC00563, SLC25A30, COG3, LCP1, RUBCNL, RNU6-66P, TPT1-AS1, ZC3H13, CPB2-AS1, CPB2, ESD, KCTD4, LINC00330, EEF1DP3,
CTAGE10P, SETDB2, PHF11, CAB39L, MLNR, LINC00462, CYSLTR2, FNDC3A, CDADC1, RCBTB2, C1QTNF9, N4BP2L1, ZAR1L, N4BP2L2-IT2, MICOS10P1, N4BP2L2, BRCA2, MIR4499, LINC00558, MIR5007, RNU6-64P, MIR1297, C1QL3, PTER, TRPC4,
POSTN, ADAMTS7P1, GOLGA6L10, LINC00571, UFM1, LINC00547, FAM216B, NUFIP1, GPALPP1, LACC1, CCDC122, TSC22D1-AS1, MTRF1, MIR5006, NRAD1, NAA16, OR7E37P, SMIM2-IT1, RGCC, SERP2, SUGT1P3, TSC22D1, VWA8-AS1, KBTBD7, VWA8,
LINC00366, WBP4, KBTBD6, FOXG1, LINC01551, MIR5586, AKAP11, NHLRC3, TNFSF11, MIR4305, COG6, PROSER1, STOML3, ENOX1, LHFPL6, FREM2, LINC00332, LINC00548, TPTE2P1, MAB21L1, CCNA1, EXOSC8, CSNK1A1L, ALG5, SERTM1,
SUPT20H, RFXAP, SMAD9, SOHLH2, LINC00457, AMER2, SPART-AS1, PABPC3, SPART, DCLK1, CPAP, ATP12A, RNF17, MIR320D1, SLC46A3, MTUS2-AS1, MIR621, SLC25A15, MRPS31, SLC7A1, TPTE2P5, EDNRB, SPRYD7, MIR3613, KCNRG,
TRIM13, ST13P4, TMEM272, CCDC70, DHRS12, WDFY2, MIR4703, LPAR6, VPS36, MIR16-1, MIR15A, CKAP2, DLEU1, ALG11, UTP14C, THSD1, MEDAG, TEX26-AS1, LINC00398, LINC00426, MRPS31P5, RNU6-67P, BASP1P1, SGCG, LINC00327,
SACS, SPATA13-AS1, MIR2276, SPATA13, C1QTNF9B, PCOTH, NBEA, MIPEP, LINC00424, MICU2, ZDHHC20, MRPL57, SAP18, SKA3, FGF9, RFC3, MIPEPP3, PDS5B, ATP7B, GJB6, LATS2, XPO4, EEF1AKMT1, SUGT1, CNMD,
MIR759, OLFM4, PCDH8, GJA3, GJB2, DIAPH3-AS2, PCDH20, TDRD3, DIAPH3-AS1, MIR3169, NEK3, NEK5, DIAPH3, RET, RNU6-71P, GAS6-DT, ELF1, PRR20A, PRR20B, PRR20C, PRR20D, PRR20E, TPTE2P3, DGKH, GAS6,
UBL3, SHISA2, GPR12, RNF6, CDK8, WASF3, LINC00331, TPTE2P6, MIR3665, SCEL, SLAIN1, LINC00446, MTMR6, NUP58, LINC00544, LINC00297, KATNAL1, MTIF3, GTF3A, RASL11A, SNORA27, RPL21, SNORD102, POMP, GSX1,
HMGB1, POLR1D, USPL1, LNX2, MTUS2, HSPH1, FAM124A, DLEU7, DLEU7-AS1, RNASEH2B-AS1, LINC00442, RNU6-52P, TUBA3C, RB1, LINC00421, ANKRD26P3, LINC00550, ATXN8OS, RNU6-78P, RXFP2, MPHOSPH8, PSPC1, RNASEH2B, KL, STARD13-AS,
GUCY1B2, LINC00423, RNU6-76P, IL17D, CRYL1, IFT88, ALOX5AP, TNFRSF19, HNRNPA1L2, ZMYM2, TPTE2, SLITRK1, NDFIP2-AS1, CHAMP1, RBM26-AS1, MYCBP2-AS1, ACOD1, BTF3P11, RNU6-69P, FBXL3, CLN5, SLITRK6, SWINGN, SERPINE3, MIR5693,
LINC00552, GRK1, TMEM255B, GAS6-AS1, ATP4B, INTS6, PCDH9-AS2, LINC00348, USP12, POU4F1, OBI1, LINC00333, PAN3-AS1, FOXO1, LINC00598, PAN3, URAD, FLT1, PCDH9-AS3, PARP4, EPSTI1, DLEU2, CDC16, UPF3A, ZMYM5,
SEC61A2, DHTKD1, NDFIP2, KCTD12, FLT3, PCDH17, RAP2A, RBM26, LINC00351, SPRY2, MYCBP2, LAMP1, GRTP1, CUL4A, DCUN1D2, PCCA-AS1, TMTC4, MBNL2, TFDP1, ADPRHL1, CCDC169, CCDC169-SOHLH2, CTAGE11P, SLC9D1, ANKRD20A9P,
CDX2, PDX1, LINC00381, ATP5F1EP2, KLHL1, GGACT, SPACA7, SOX1, TUBGCP3, UCHL3, LMO7DN, RNF113B, MIR3170, MCF2L-AS1, LINC00347, ATP11AUN, ZIC2, ZIC5, SPMAP2, PCCA, PROZ, F10, F7, TEX26, ATP8A2,
LMO7, B3GLCT, STARD13, OR7E156P, TBC1D4, GPR183, GPR18, RASA3, MIR2681, MIR4705, ITGBL1, PCID2, METTL21C, TEX29, TPP2, LINC00359, ABHD13, LINC00433, ARGLU1-DT, EFNB2, ARGLU1, OXGR1, NALCN-AS1, LOC392196, ZNF705D,
LINC00443, IPO5, STK24, SLC15A1, SLC6A13, BORA, MZT1, DIS3, OBI1-AS1, LINC00460, SEMA6D, DAOA, DAOA-AS1, MIR4306, FKSG29, MIR623, UBAC2-AS1, GPR180, ING1, UBAC2, ERCC5, BIVM-ERCC5, METTL21EP, FGF14-AS2, FGF14-IT1,
LINC00353, ARHGEF7, DACH1, BIVM, POGLUT2, TEX30, LRTM3, LIG4, LINC00343, SP140L, PIBF1, ANKRD10, PRECSIT, SLC10A2, CLDN10-AS1, CLYBL, USP17L7, DCT, TGDS, CYP26B1, MIR548AS, USP17L2, SOX21, FAM66D, SLITRK5,
MIR4500, MIR4500HG, HS6ST3, RNU6-53P, COMMD6, DOCK9, GPC6-AS2, DZIP1, CLDN10, UGGT2, RPTOR, KLF12, NAXD, CARS2, FRY, RAB20, ABCC4, MYO16-AS1, TNFSF13B, LOC100133267, DEFB130A, FARP1, COL4A2-AS1, DNAJC3, COL4A2,
IRS2, LRCH1, LINC00559, KLF5, MYO16, COL4A1, NALCN, GPC5-AS1, NALF1, TM9SF2, PCDH9, MIR622, FGF14, LINC00317, LINC00410, DLG2, MCF2L, SHLD2, AA06, DNAJC15, LINC00379, MIR17HG, MIR92A1, MIR17, MIR19A,
MIR19B1, MIR18A, MIR20A, CCL2, CCL7, CCL11, GPC5, SLC35G3, FNDC8, NLE1, RAD51D, CCL8, CCL13, RFFL, RAD51L3-RFFL, TEFM, SLFN12, SLFN5, SLFN13, ZNF830, CCT6B, LIG3, UNC45B, CCL1, SLFN11,
SLFN12L, SNORD7, PEX12, SLFN14, DPRXP4, ADAP2, TMEM132E, TMEM132E-DT, SH3GL1P2, SUZ12, MIR4733, RNF135, USP25, SH3GL1P1, MIR365B, MIR193A, MIR4725, TBC1D29P, TMEM98, ARGFXP2, TBC1D3H, LRRC37BP1, UTP6, NCAM2, MIR4724,
SPACA3, RHOT1, GHDC, HCRT, KCNH4, PSMD11, GOSR1, CORO6, SUZ12P1, COPRS, PGBDF, MMP28, GAS2L2, RASL10B, AP2B1, LRRC37B, ATAD5, MIR632, ZNF207, HSPB9, KAT2A, RAB5C, DHX58, CDK5R1, GOLGA6L9,
RPS17, NKIRAS2, CCL23, ABHD15, GIT1, TP53I13, ANKRD13B, PIK3R3, TAF15, RAB11FIP4, OMG, LYZL6, RDM1, CCL5, EVI2B, MIR5010, CRLF3, MIR3184, MIR423, CCL16, C17orf75, CCL18, CCL14, CCR10, PLEKHH3,
TUBG2, UBE2Q2P2, CCL3, HSD17B1, ATP6V0A1, ZNF385C, CCL15, CCL15-CCL14, RHBDL3, CNP, DNAJC7, CPD, TUBG1, TBC1D3C, NAGLU, EVI2A, HEATR9, NSRP1, STAT5B, NBR2, CNTNAP1, MLX, COASY, PSMC3IP, CAVIN1,
EFCAB5, BPIFA2, RAMP2-AS1, RAMP2, KRT14, KRT9, KRT13, LINC00974, CNTD1, COA3, VPS25, WNK4, KRTAP17-1, KRTAP16-1, BPIFA3, BPIFA1, BPIFB6, BPIFB2, TMIGD1, BPIFA4P, DNMT3B, MAPRE1, TMEM191C

Low copy number (446):
ARHGEF38-IT1, IDH3B, CCSER1, SMARCAD1, PROCR, ACSS2, MIR499A, MIR499B, GSS, EDEM2, MYH7B, TRPC4AP, HMGB3P1, TP53INP2, MAP1LC3A, NCOA6, MIR644A, DYNLRB1, PIGU, CLDN12, STEAP2, EPN1, LSM14A, ITCH, ARHGEF38,
GTPBP10, CFAP69, U2AF2, LOC100507091, PITPNM2, BCL7A, ARL6IP4, MIR4304, OGFOD2, MLXIP, CLIP1, HCAR2, CLIP1-AS1, CCDC62, DENR, HCAR3, HCAR1, HIP1R, VPS37B, ABCB9, IL31, VPS33A, B3GNT4, DIABLO, KNTC1,
RBFOX1, ZCCHC8, RSRC2, LRRC43, USP20, EPB41L4A, LOC642846, CFAP251, IL4R, DHRS4L2, GGT7, MIR4295, FAM153A, ANKRD20A12P, PPIAL4G, RUMY4, PMFBP1, UGP2, PAWR, SLC12A2, TCF7L2, APOBEC3B, COX5B, VWA3B, CNGA3,
VPS54, MACROD2-AS1, VTI1A, SETBP1, MAML2, ZNF281, COA5, UNC50, ASCL5, KLHL12, TMEM183A, RABIF, ADIPOR1, CYB5R1, MGAT4EP, PCAT6, ADORA1, LINC00260, CHIT1, LAX1, SNORA77, CHI3L1, BTG2-DT, BTG2, PRELP,
ZC3H11A, OPTC, ZBED6, FMOD, CFHR2, NFIB, SNRPE, PTPN7, GPR37L1, ARL8A, LOC100288637, ACTR1B, ZAP70, KDM5B, DDX59, LINC00628, UBE2T, PTPRVP, LGR6, CCNQP1, PARD3B, ASPM, ZBTB41, TMEM9, GPR25,
INAVA, CACNA1S, KIF21B, PKP1, IGFN1, LAD1, LOC148709, MYOG, ATP2B4, LHX9, C1orf53, MIR181B1, MIR181A1, MACROD2, MDM4, SOX13, LINC00303, ETNK2, GOLT1A, REN, KISS1, C2orf92, PHLDA3, KIF14, PIK3C2B,
MIR4735, CAMSAP2, TMEM81, RBBP5, IL1RAPL2, TMCC2, MIR5191, RPS10P7, FGF7P3, LINC00862, FHIT, F13B, TNNT2, TNNI1, PTPRC, ATP6V1G3, APOBEC3A_B, SLC45A3, NUCKS1, LEMD1-AS1, SLC60A1, ELK4, CDK18, LOC284578, NUAK2,
LOC284581, RAB29, SLC41A1, TMEM131, OR2T35, DSTYK, INPP4A, PPP1R12B, CNTN2, SHISA4, RNPEP, MIR135B, ELF3, MYBPH, NR5A2, LRRN2, KLHDC8A, SLC26A9, PM20D1, PPFIA4, TIMM17A, MIR1231, IPO9, DIRC3, VIRMA,
LINC00869, MKRN2, CRB1, CFHR5, LEMD1, TRIM64B, KCNT2, RUMY1, SFMBT1, CCDC144BP, NEK7, FAM106A, AVPR1B, TSPY1, TTTY20, TSPY8, LMOD1, LOC284395, LOC645166, PIR, NAV1, DENND1B, PRLR, IL24, FCAMR,
FCMR, PIGR, SRGAP2, FAM197Y2, FAM197Y5, PIR-FIGF, PFKFB2, YOD1, DYRK3, RASSF5, CD55, C4BPB, C4BPA, IL10, IKBKE, MIR1278, SNAR-H, C1orf116, PPP1R15B, ZNF490, IL20, MIR181A1HG, RHEX, PUS7, MIR205,
MIR205HG, FBXO28, NFASC, DEGS1, INPP4B, TRAF3IP3, C1orf74, HSD11B1, G0S2, IRF6, MAPKAPK2, CR2, IL19, KCNIP4, CSRP1, NAALADL2, SYT2, CNIH4, MIR4742, WDR26, CAPN8, MAP4, LBR, CCDC185, MIA3,
BROX, FAM177B, AIDA, TAF1A, HHIPL2, LINC02817, MIR320B2, CD34, SRGAP2B, MIR4260, LINC00467, SERTAD4-AS1, SERTAD4, MIR664A, SNORA36B, MIR194-1, MIR215, IARS2, BATF3, ADGRV1, LYPLAL1, NEK2, DUSP10, TSPY4, TSPY3,
RUMY2, NENF, HLX, STUM, ACBD3, LIN9, MIXL1, PYCR2, LEFTY1, LEFTY2, SDE2, PACC1, PPP2R5A, SNORA16B, NVL, UTP25, MIR29C, MIR29B2, LOC148696, RNF187, ABCB10, DUSP5P1, ACTA1, NUP133, MIR3122,
DTL, RD3, TRAF5, BPNT1, SLC30A10, GARIN4, ATF3, LINC00210, TGFB2-AS1, RRP15, TP53BP2, USP32P2, SLC30A1, SRP9, CAPN2, TTTY22, FCGR1BP, H2BP1, MIR4677, LOC100130093, JMJD4, ZNF847P, SNAP47, WNT9A, MIR5008,
ITPKB, PRSS38, GUK1, IBA57, GJC2, PSEN2, ARF1, C1orf35, MRPL55, MIR3620, WNT3A, H3-3A, RCOR3, CAMK1G, TAF5L, TRIM17, SPHAR, RAB4A, H2BC26, MIR4666A, H3-4, H2AC25, CCSAP, FLVCR1-DT, EPRS1,
TATDN3, NSL1, LYPLAL1-AS1, RAF1, URB2, INTS7, VASH2, ANGEL2, FLVCR1, MTARC1, RPS6KC1, PLXNA2, LOC339529, KCTD3, LINC00538, PROX1, TGFB2, CNIH3, LPGAT1, PARP1, SNRPD2P2, EXOC8, GNPAT, LOC149373, SPRTN,
RBM34, COQ8A, CD46, LINC01132, PGBD5, EXO1, SYT14, PLEKHA6, LGALS9C, ENAH, DISC2, C1orf115, AURKAP1, CHML, FSAF1, TRIM67, MIR4753, LINC01354, MAP1LC3C, TRIM11, CTSE, CAPN9, C1orf198, IRF2BP2, MARK1,
MIR1537, RNU5F-1, TSNAX, COA6, LINC00582, ERO1B, NID1, DNAH14, LINC01139, MIR1182, TTC13, ARV1, FAM89A, TLR5, AGT, B3GALNT2, CEP170, MIR4671, ADAMTS9, CR1L, LINC00184

Gene list: NCIH508
disease: colorectal adenocarcinoma (Cell Line Ontology, CLO_0008091)
